microRNA set: cap-independent translational initiation (GO:0002190)
Species: Homo sapiens
Database: miEAA, GO Annotations indirect mature

microRNAs (3):
hsa-miR-197-3p hsa-let-7e-5p hsa-miR-218-5p
